# HCC2814-lung

Organism: Homo sapiens
Source: Enrichr library Achilles fitness
Set type: genes whose shRNA knockdown changes the fitness of a cancer cell line more than in other lines
Resource: http://www.broadinstitute.org/achilles

Fitness increased (129):
- TXNDC5 (thioredoxin domain containing 5)
- LAMP1 (lysosome associated membrane protein 1)
- VHLL (VHL like)
- CXCL2 (C-X-C motif chemokine ligand 2)
- GLS (glutaminase)
- EEF1A1 (eukaryotic translation elongation factor 1 alpha 1)
- CNOT4 (CCR4-NOT transcription complex subunit 4)
- LRRC2 (leucine rich repeat containing 2)
- IFNA7 (interferon alpha 7)
- CARM1 (coactivator associated arginine methyltransferase 1)
- DEFB4A (defensin beta 4A)
- S100A4 (S100 calcium binding protein A4)
- PLK4 (polo like kinase 4)
- STAT6 (signal transducer and activator of transcription 6)
- HOXA6 (homeobox A6)
- KCNK10 (potassium two pore domain channel subfamily K member 10)
- FDPSP2 (farnesyl diphosphate synthase pseudogene 2)
- RHOB (ras homolog family member B)
- PIGX (phosphatidylinositol glycan anchor biosynthesis class X)
- LPP (LIM domain containing preferred translocation partner in lipoma)
- LRP11 (LDL receptor related protein 11)
- OR4D1 (olfactory receptor family 4 subfamily D member 1)
- NFKBIB (NFKB inhibitor beta)
- ACTL6A (actin like 6A)
- STX19 (syntaxin 19)
- OR5AU1 (olfactory receptor family 5 subfamily AU member 1)
- FGF13 (fibroblast growth factor 13)
- FCGR1A (Fc gamma receptor Ia)
- CD47 (CD47 molecule)
- TCF3 (transcription factor 3)
- GPR143 (G protein-coupled receptor 143)
- BIRC8 (baculoviral IAP repeat containing 8)
- MYH9 (myosin heavy chain 9)
- NES (nestin)
- MTNR1B (melatonin receptor 1B)
- TAF4 (TATA-box binding protein associated factor 4)
- CCNJ (cyclin J)
- D2HGDH (D-2-hydroxyglutarate dehydrogenase)
- EFEMP1 (EGF-like fibulin extracellular matrix protein 1)
- VAMP7 (vesicle associated membrane protein 7)
- TSPO (translocator protein)
- NPTN (neuroplastin)
- C8A (complement C8 alpha chain)
- ITGAV (integrin subunit alpha V)
- SLC5A11 (solute carrier family 5 member 11)
- DNAJC10 (DnaJ heat shock protein family (Hsp40) member C10)
- PPARD (peroxisome proliferator activated receptor delta)
- AGPAT2 (1-acylglycerol-3-phosphate O-acyltransferase 2)
- SYT3 (synaptotagmin 3)
- PTGR1 (prostaglandin reductase 1)
- ANXA4 (annexin A4)
- CDH7 (cadherin 7)
- SCRT1 (scratch family transcriptional repressor 1)
- DEFB4B (defensin beta 4B)
- IMPG2 (interphotoreceptor matrix proteoglycan 2)
- BLOC1S5-TXNDC5 (BLOC1S5-TXNDC5 readthrough (NMD candidate))
- TPST2 (tyrosylprotein sulfotransferase 2)
- MAPKAP1 (MAPK associated protein 1)
- MVD (mevalonate diphosphate decarboxylase)
- SLC10A6 (solute carrier family 10 member 6)
- NSD3 (nuclear receptor binding SET domain protein 3)
- CCR8 (C-C motif chemokine receptor 8)
- MAN1A1 (mannosidase alpha class 1A member 1)
- TCEA1 (transcription elongation factor A1)
- ZNF43 (zinc finger protein 43)
- PTS (6-pyruvoyltetrahydropterin synthase)
- ERCC1 (ERCC excision repair 1, endonuclease non-catalytic subunit)
- CCL25 (C-C motif chemokine ligand 25)
- ABCB11 (ATP binding cassette subfamily B member 11)
- ZNF345 (zinc finger protein 345)
- ARHGAP26 (Rho GTPase activating protein 26)
- ZNF496 (zinc finger protein 496)
- GTF2A2 (general transcription factor IIA subunit 2)
- GNPTAB (N-acetylglucosamine-1-phosphate transferase subunits alpha and beta)
- PSMD2 (proteasome 26S subunit ubiquitin receptor, non-ATPase 2)
- ORAI2 (ORAI calcium release-activated calcium modulator 2)
- TAF2 (TATA-box binding protein associated factor 2)
- INSM2 (INSM transcriptional repressor 2)
- NOP16 (NOP16 nucleolar protein)
- EED (embryonic ectoderm development)
- SLC35E1 (solute carrier family 35 member E1)
- IKBKB (inhibitor of nuclear factor kappa B kinase subunit beta)
- MPL (MPL proto-oncogene, thrombopoietin receptor)
- UGT2B15 (UDP glucuronosyltransferase family 2 member B15)
- EXOSC2 (exosome component 2)
- GCLC (glutamate-cysteine ligase catalytic subunit)
- ST8SIA2 (ST8 alpha-N-acetyl-neuraminide alpha-2,8-sialyltransferase 2)
- HIBADH (3-hydroxyisobutyrate dehydrogenase)
- OTUD7A (OTU deubiquitinase 7A)
- GSS (glutathione synthetase)
- CALML5 (calmodulin like 5)
- SCN1B (sodium voltage-gated channel beta subunit 1)
- SLC10A4 (solute carrier family 10 member 4)
- CEACAM22P (CEA cell adhesion molecule 22, pseudogene)
- HES6 (hes family bHLH transcription factor 6)
- IFNA10 (interferon alpha 10)
- TNFRSF17 (TNF receptor superfamily member 17)
- APBB3 (amyloid beta precursor protein binding family B member 3)
- CARS1 (cysteinyl-tRNA synthetase 1)
- ZNF728 (zinc finger protein 728)
- STARD8 (StAR related lipid transfer domain containing 8)
- LSM2 (LSM2 homolog, U6 small nuclear RNA and mRNA degradation associated)
- HEXD-IT1 (HEXD intronic transcript 1)
- GPSM1 (G protein signaling modulator 1)
- ATXN7 (ataxin 7)
- PAWR (pro-apoptotic WT1 regulator)
- GCLM (glutamate-cysteine ligase modifier subunit)
- RIPK1 (receptor interacting serine/threonine kinase 1)
- NUP205 (nucleoporin 205)
- PDCD1 (programmed cell death 1)
- ARL13B (ARF like GTPase 13B)
- NUMB (NUMB endocytic adaptor protein)
- YWHAQ (tyrosine 3-monooxygenase/tryptophan 5-monooxygenase activation protein theta)
- ENSA (endosulfine alpha)
- CAMK1D (calcium/calmodulin dependent protein kinase ID)
- ABCB5 (ATP binding cassette subfamily B member 5)
- OR2L13 (olfactory receptor family 2 subfamily L member 13)
- RPAP1 (RNA polymerase II associated protein 1)
- HNRNPR (heterogeneous nuclear ribonucleoprotein R)
- GPR19 (G protein-coupled receptor 19)
- OR51F2 (olfactory receptor family 51 subfamily F member 2)
- ZNF248 (zinc finger protein 248)
- FBXW2 (F-box and WD repeat domain containing 2)
- AASDHPPT (aminoadipate-semialdehyde dehydrogenase-phosphopantetheinyl transferase)
- SLC35E4 (solute carrier family 35 member E4)
- SLC16A5 (solute carrier family 16 member 5)
- OR2T12 (olfactory receptor family 2 subfamily T member 12)
- PHAX (phosphorylated adaptor for RNA export)
- RNF145 (ring finger protein 145)

Fitness decreased (100):
- ACO1 (aconitase 1)
- ACTR2 (actin related protein 2)
- ADSL (adenylosuccinate lyase)
- ANTXR1 (ANTXR cell adhesion molecule 1)
- ARHGDIG (Rho GDP dissociation inhibitor gamma)
- ARNT (aryl hydrocarbon receptor nuclear translocator)
- ATP1A1 (ATPase Na+/K+ transporting subunit alpha 1)
- ATP5F1A (ATP synthase F1 subunit alpha)
- ATP6V1B2 (ATPase H+ transporting V1 subunit B2)
- CAB39 (calcium binding protein 39)
- CASP8AP2 (caspase 8 associated protein 2)
- CCNL1 (cyclin L1)
- CDC5L (cell division cycle 5 like)
- CDK13 (cyclin dependent kinase 13)
- CELF3 (CUGBP Elav-like family member 3)
- CHUK (component of inhibitor of nuclear factor kappa B kinase complex)
- COPS5 (COP9 signalosome subunit 5)
- CPA6 (carboxypeptidase A6)
- CSE1L (chromosome segregation 1 like)
- CYP2A6 (cytochrome P450 family 2 subfamily A member 6)
- DDX27 (DEAD-box helicase 27)
- DHPS (deoxyhypusine synthase)
- DHX9 (DExH-box helicase 9)
- DUS1L (dihydrouridine synthase 1 like)
- EIF2B2 (eukaryotic translation initiation factor 2B subunit beta)
- EPHB1 (EPH receptor B1)
- ERCC2 (ERCC excision repair 2, TFIIH core complex helicase subunit)
- EXOSC8 (exosome component 8)
- FGF17 (fibroblast growth factor 17)
- FOXP2 (forkhead box P2)
- GRK2 (G protein-coupled receptor kinase 2)
- GTSE1 (G2 and S-phase expressed 1)
- HAUS1 (HAUS augmin like complex subunit 1)
- HCCS (holocytochrome c synthase)
- HSPA14 (heat shock protein family A (Hsp70) member 14)
- HSPA8 (heat shock protein family A (Hsp70) member 8)
- HSPD1 (heat shock protein family D (Hsp60) member 1)
- JMJD7-PLA2G4B (JMJD7-PLA2G4B readthrough)
- KDM3B (lysine demethylase 3B)
- LONP1 (lon peptidase 1, mitochondrial)
- LSM3 (LSM3 homolog, U6 small nuclear RNA and mRNA degradation associated)
- LSM6 (LSM6 homolog, U6 small nuclear RNA and mRNA degradation associated)
- MED20 (mediator complex subunit 20)
- MED28 (mediator complex subunit 28)
- MPG (N-methylpurine DNA glycosylase)
- MRPS28 (mitochondrial ribosomal protein S28)
- MYBBP1A (MYB binding protein 1a)
- MYBL2 (MYB proto-oncogene like 2)
- NEDD8 (NEDD8 ubiquitin like modifier)
- NEUROD4 (neuronal differentiation 4)
- NRAS (NRAS proto-oncogene, GTPase)
- NUP54 (nucleoporin 54)
- NUP58 (nucleoporin 58)
- OLFML2B (olfactomedin like 2B)
- PAXBP1 (PAX3 and PAX7 binding protein 1)
- PLS3 (plastin 3)
- PMPCB (peptidase, mitochondrial processing subunit beta)
- PPIE (peptidylprolyl isomerase E)
- PPP1R8 (protein phosphatase 1 regulatory subunit 8)
- PRDX1 (peroxiredoxin 1)
- PRPF31 (pre-mRNA processing factor 31)
- PTPN11 (protein tyrosine phosphatase non-receptor type 11)
- RAB9A (RAB9A, member RAS oncogene family)
- RAC1 (Rac family small GTPase 1)
- RBX1 (ring-box 1)
- RFC2 (replication factor C subunit 2)
- RGL4 (ral guanine nucleotide dissociation stimulator like 4)
- RNF40 (ring finger protein 40)
- RPL34 (ribosomal protein L34)
- RPS6 (ribosomal protein S6)
- SET (SET nuclear proto-oncogene)
- SF3B1 (splicing factor 3b subunit 1)
- SLC25A27 (solute carrier family 25 member 27)
- SLC41A1 (solute carrier family 41 member 1)
- SMAD4 (SMAD family member 4)
- SNHG29 (small nucleolar RNA host gene 29)
- SNRPC (small nuclear ribonucleoprotein polypeptide C)
- SNRPF (small nuclear ribonucleoprotein polypeptide F)
- SOD1 (superoxide dismutase 1)
- SRP19 (signal recognition particle 19)
- SRSF3 (serine and arginine rich splicing factor 3)
- SRSF7 (serine and arginine rich splicing factor 7)
- SUB1 (SUB1 regulator of transcription)
- SYT4 (synaptotagmin 4)
- TAAR2 (trace amine associated receptor 2)
- TACC3 (transforming acidic coiled-coil containing protein 3)
- TAS2R50 (taste 2 receptor member 50)
- TGIF1 (TGFB induced factor homeobox 1)
- TMED2 (transmembrane p24 trafficking protein 2)
- TONSL (tonsoku like, DNA repair protein)
- TOPBP1 (DNA topoisomerase II binding protein 1)
- UBC (ubiquitin C)
- UBE3B (ubiquitin protein ligase E3B)
- UBR2 (ubiquitin protein ligase E3 component n-recognin 2)
- UGT1A1 (UDP glucuronosyltransferase family 1 member A1)
- UQCRQ (ubiquinol-cytochrome c reductase complex III subunit VII)
- ZKSCAN4 (zinc finger with KRAB and SCAN domains 4)
- ZNF143 (zinc finger protein 143)
- ZNF556 (zinc finger protein 556)
- ZNF773 (zinc finger protein 773)
